Compound: PD083730
Species: Homo sapiens
Database: Probes & Drugs

Targets (5):
- AURKA (aurora kinase A): biochemical pActivity 5.64
- AURKB (aurora kinase B): biochemical pActivity 6.12
- INCENP (inner centromere protein): biochemical pActivity 6.12
- KDR (kinase insert domain receptor): biochemical pActivity 5.42
- TTK (TTK protein kinase): biochemical pActivity 8.11
